MSX2 (msh homeobox 2)
Homo sapiens, TFLink, small- and large-scale evidence

Targets (24):
BLOC1S2 ZNF335 GPN1 ABCG2 CDH2 IK NDUFA2 PPP2CA CCDC121 AAGAB ZNF446 NKX3-1 FAABTP IBSP ZNF426 IQCH MYG1 BCL2 BLCAP BGLAP SPP1 ARL6IP1 SOD1 PNISR
